# ETS1 GM12878 HG19

Organism: Homo sapiens
Source: ChEA3, ENCODE ChIP-seq library
Content: genes bound by the factor in one ENCODE ChIP-seq experiment

Putative targets (203):
MDH2, NOP14, ADNP, CDK12, AHSA1, TAF1D, NPM1, LPXN, CYB5D1, SNORD24, TAB2, NCAPG2, DHX37, MRPS14, SMG7-AS1, THADA, MRPL40, ATAD3A, ZBED11, TMEM127, RPS3A, ADAT1, NAA38, CIAO1, NOL11,
RMI1, NFAT5, RPS6, RNU11, CCT5, SRRT, TMEM79, STYXL1, JOSD2, COQ9, AURKAIP1, PPIL3, BZW1, SMG7, RRAGA, HSBP1, CYB561D1, ZNF420, NKTR, SLC12A2, NFATC3, SNORA78, CAND1, SRCAP, ZNF850,
CDC123, SPC25, WDR74, ASH2L, POLDIP3, TFRC, RPS7, TTI2, H2BC11, H2AC4, CCT8, SLC12A2-DT, H4C3, GRWD1, H4C4, PPCDC, SNORD1C, ZZZ3, RPL12, H2AC11, NAT10, HNRNPK, ERCC6L2-AS1, GGNBP2, RPS19,
RPL4, KAT6A, SH3GL1, DNAJB4, EDEM3, ATPSCKMT, SNHG9, RPL23A, HSPH1, NUDT5, BCLAF1, RICTOR, H1-4, BANP, MYO19, POLE, UHRF2, H1-2, RNU4ATAC, ZNF236, PXMP2, NAPEPLD, MST1P2, SLC35B4, HELQ,
CIAPIN1, GGH, RPS15A, MARCHF7, WDR73, ZBTB2, RBAK, AHCTF1, SMG5, RCC1, MRPS18C, MTFR1L, ZKSCAN2, HIRA, RPS2, WRNIP1, NOP16, IMP3, HNRNPA0, MAU2, RPL7A, ZFP91-CNTF, ZDHHC5, HMBOX1, H2BC8,
DNAJA3, NIF3L1, CENPC, DNTTIP2, MAK16, ZNF500, DGUOK, WDR27, ZFC3H1, GDI2, TGOLN2, KPNA2, ABI1, RPL27A, THAP2, SNORD42B, THAP1, CLP1, ERLIN2, H3C2, SNX5, H4C5, SNHG3, TSPOAP1, AGA,
TERC, TTC14, SUPT5H, H2AC8, SNRPG, INTS9, H4C2, PHF12, SUGP1, CSDE1, LSM3, CNPY2, ZWILCH, DFFA, NFYC, TRIM24, AFF4, MIR142, TAB3, H2BC5, PUF60, LRSAM1, TOR1A, LTV1, ASXL1,
PIGW, GORASP2, ZFP91, ZNF317, RPL26, RPS11, MAP3K7, RNU12, STRIP1, XPC, LAMP1, CCNT1, PBLD, EIF4A2, SEC22C, MIR1538, RPS15, KIAA1191, PRDX1, MED22, HIGD2A, ZNF341, HNRNPH3, GRK4, GBA1,
KBTBD6, H4C8, FNTA
